Organism: Homo sapiens
Source: Enrichr library Rare Diseases AutoRIF Gene Lists
Set type: genes associated with a disease
Resource: https://amp.pharm.mssm.edu/geneshot/

Genes (132):
- ABO (ABO, alpha 1-3-N-acetylgalactosaminyltransferase and alpha 1-3-galactosyltransferase)
- ABR (ABR activator of RhoGEF and GTPase)
- ACE (angiotensin I converting enzyme)
- ADA (adenosine deaminase)
- ASL (argininosuccinate lyase)
- BAD (BCL2 associated agonist of cell death)
- BAX (BCL2 associated X, apoptosis regulator)
- BCL2L1 (BCL2 like 1)
- BCR (BCR activator of RhoGEF and GTPase)
- BIRC5 (baculoviral IAP repeat containing 5)
- C2 (complement C2)
- C3 (complement C3)
- CASP3 (caspase 3)
- CASP8 (caspase 8)
- CCK (cholecystokinin)
- CCL2 (C-C motif chemokine ligand 2)
- CCL5 (C-C motif chemokine ligand 5)
- CCND1 (cyclin D1)
- CCR5 (C-C motif chemokine receptor 5)
- CD14 (CD14 molecule)
- CD19 (CD19 molecule)
- CD1A (CD1a molecule)
- CD207 (CD207 molecule)
- CD28 (CD28 molecule)
- CD34 (CD34 molecule)
- CD4 (CD4 molecule)
- CD40 (CD40 molecule)
- CD44 (CD44 molecule (IN blood group))
- CD5 (CD5 molecule)
- CD58 (CD58 molecule)
- CD68 (CD68 molecule)
- CD69 (CD69 molecule)
- CD80 (CD80 molecule)
- CD86 (CD86 molecule)
- CDKN1A (cyclin dependent kinase inhibitor 1A)
- CDKN2A (cyclin dependent kinase inhibitor 2A)
- CHIA (chitinase acidic)
- CIC (capicua transcriptional repressor)
- CKAP4 (cytoskeleton associated protein 4)
- CRP (C-reactive protein)
- CXCL1 (C-X-C motif chemokine ligand 1)
- CXCL10 (C-X-C motif chemokine ligand 10)
- CXCL11 (C-X-C motif chemokine ligand 11)
- CXCL12 (C-X-C motif chemokine ligand 12)
- CXCL9 (C-X-C motif chemokine ligand 9)
- CXCR3 (C-X-C motif chemokine receptor 3)
- CYP2D6 (cytochrome P450 family 2 subfamily D member 6 (gene/pseudogene))
- DEFB4A (defensin beta 4A)
- DSG1 (desmoglein 1)
- DSG3 (desmoglein 3)
- EGF (epidermal growth factor)
- EGFR (epidermal growth factor receptor)
- EPCAM (epithelial cell adhesion molecule)
- ERBB2 (erb-b2 receptor tyrosine kinase 2)
- ERBB4 (erb-b2 receptor tyrosine kinase 4)
- FAS (Fas cell surface death receptor)
- FASLG (Fas ligand)
- FOS (Fos proto-oncogene, AP-1 transcription factor subunit)
- FOXP3 (forkhead box P3)
- GAL (galanin and GMAP prepropeptide)
- GATA3 (GATA binding protein 3)
- GPI (glucose-6-phosphate isomerase)
- HBD (hemoglobin subunit delta)
- HIF1A (hypoxia inducible factor 1 subunit alpha)
- HLA-A (major histocompatibility complex, class I, A)
- HLA-B (major histocompatibility complex, class I, B)
- HLA-C (major histocompatibility complex, class I, C)
- HMGB1 (high mobility group box 1)
- HP (haptoglobin)
- ICAM1 (intercellular adhesion molecule 1)
- IFNG (interferon gamma)
- IL10 (interleukin 10)
- IL17A (interleukin 17A)
- IL17C (interleukin 17C)
- IL18 (interleukin 18)
- IL2RA (interleukin 2 receptor subunit alpha)
- IL4 (interleukin 4)
- IL6 (interleukin 6)
- ITCH (itchy E3 ubiquitin protein ligase)
- KIT (KIT proto-oncogene, receptor tyrosine kinase)
- KY (kyphoscoliosis peptidase)
- LAT (linker for activation of T cells)
- LPO (lactoperoxidase)
- LPP (LIM domain containing preferred translocation partner in lipoma)
- MARCO (macrophage receptor with collagenous structure)
- MBP (myelin basic protein)
- MDM2 (MDM2 proto-oncogene)
- MIP (major intrinsic protein of lens fiber)
- MKI67 (marker of proliferation Ki-67)
- MMP7 (matrix metallopeptidase 7)
- MMP9 (matrix metallopeptidase 9)
- MSC (musculin)
- MTOR (mechanistic target of rapamycin kinase)
- MVD (mevalonate diphosphate decarboxylase)
- MYC (MYC proto-oncogene, bHLH transcription factor)
- NODAL (nodal growth differentiation factor)
- NOTCH1 (notch receptor 1)
- NUCLEOLIN (nucleolin multifunctional protein)
- OMD (osteomodulin)
- PCNA (proliferating cell nuclear antigen)
- PDC (phosducin)
- PDCD1 (programmed cell death 1)
- PDCL2 (phosducin like 2)
- PNP (purine nucleoside phosphorylase)
- PTGS2 (prostaglandin-endoperoxide synthase 2)
- RELA (RELA proto-oncogene, NF-kB subunit)
- REN (renin)
- RHO (rhodopsin)
- SCD (stearoyl-CoA desaturase)
- SMAD3 (SMAD family member 3)
- SMAD7 (SMAD family member 7)
- SOX4 (SRY-box transcription factor 4)
- SRI (sorcin)
- SRM (spermidine synthase)
- STAT3 (signal transducer and activator of transcription 3)
- TANK (TRAF family member associated NFKB activator)
- TGFB1 (transforming growth factor beta 1)
- TLR1 (toll like receptor 1)
- TLR10 (toll like receptor 10)
- TLR2 (toll like receptor 2)
- TLR3 (toll like receptor 3)
- TLR4 (toll like receptor 4)
- TLR6 (toll like receptor 6)
- TLR7 (toll like receptor 7)
- TLR8 (toll like receptor 8)
- TLR9 (toll like receptor 9)
- TNF (tumor necrosis factor)
- TP53 (tumor protein p53)
- TP63 (tumor protein p63)
- TRPA1 (transient receptor potential cation channel subfamily A member 1)
- TSLP (thymic stromal lymphopoietin)
- VDR (vitamin D receptor)

Gene list: Oral lichen planus
